# Brain (part 3 of 5)

Organism: Homo sapiens
Source: Enrichr library Jensen TISSUES
Set type: genes or proteins expressed in a tissue or cell type
Resource: http://tissues.jensenlab.org/

Genes, continued:
ITGA2, ITGA3, ITGA5, ITGA6, ITGA7, ITGA9, ITGAE, ITGAM, ITGAV, ITGAX, ITGB1, ITGB1BP1, ITGB2, ITGB3BP, ITGB4, ITGB5, ITGB7, ITGB8, ITGBL1, ITIH1, ITIH2, ITIH3, ITIH5, ITM2A, ITM2B,
ITM2C, ITPA, ITPK1, ITPKA, ITPKB, ITPKC, ITPR1, ITPR2, ITPR3, ITPRID2, ITPRIP, ITPRIPL2, ITSN1, ITSN2, IVD, IVNS1ABP, IWS1, IZUMO4, JADE1, JADE2, JADE3, JAG1, JAG2, JAGN1, JAK1,
JAK2, JAKMIP1, JAKMIP2, JAKMIP3, JAM2, JAM3, JARID2, JAZF1, JCAD, JDP2, JKAMP, JMJD1C, JMJD4, JMJD6, JMJD7, JMJD8, JMY, JOSD1, JOSD2, JPH3, JPH4, JPT1, JPT2, JRKL, JTB,
JUN, JUNB, JUND, JUP, KALRN, KANK1, KANK2, KANK3, KANSL1, KANSL1L, KANSL3, KARS1, KAT14, KAT2A, KAT2B, KAT5, KAT6A, KAT6B, KAT7, KAT8, KATNAL1, KATNAL2, KATNB1, KATNBL1, KATNIP,
KAZN, KBTBD11, KBTBD2, KBTBD3, KBTBD4, KBTBD6, KBTBD7, KCMF1, KCNA1, KCNA3, KCNA6, KCNAB1, KCNAB2, KCNB1, KCNC1, KCNC2, KCNC4, KCND1, KCND2, KCND3, KCNE1, KCNF1, KCNG1, KCNH1, KCNH2,
KCNH3, KCNH5, KCNH8, KCNIP1, KCNIP2, KCNIP3, KCNIP4, KCNJ10, KCNJ13, KCNJ14, KCNJ16, KCNJ3, KCNJ4, KCNJ9, KCNK1, KCNK10, KCNK12, KCNK2, KCNK3, KCNK4, KCNK9, KCNMA1, KCNMB2, KCNMB4, KCNN2,
KCNN3, KCNQ1, KCNQ2, KCNQ3, KCNQ4, KCNQ5, KCNS1, KCNT1, KCNT2, KCNV1, KCNV2, KCTD1, KCTD10, KCTD12, KCTD13, KCTD15, KCTD16, KCTD17, KCTD18, KCTD2, KCTD20, KCTD21, KCTD3, KCTD4, KCTD5,
KCTD6, KCTD7, KCTD8, KDELR1, KDELR2, KDM1A, KDM1B, KDM2A, KDM2B, KDM3A, KDM3B, KDM4A, KDM4B, KDM4C, KDM5A, KDM5B, KDM5C, KDM5D, KDM6A, KDM6B, KDM7A, KDM8, KDR, KDSR, KEAP1,
KGD4, KHDC1, KHDC4, KHDRBS1, KHDRBS2, KHDRBS3, KHK, KHNYN, KHSRP, KIAA0232, KIAA0319, KIAA0319L, KIAA0513, KIAA0586, KIAA0753, KIAA0930, KIAA1143, KIAA1191, KIAA1217, KIAA1549, KIAA1549L, KIAA1614, KIAA1671, KIAA1755, KIAA1958,
KIAA2013, KICS2, KIDINS220, KIF13A, KIF13B, KIF15, KIF16B, KIF18A, KIF18B, KIF19, KIF1A, KIF1B, KIF1C, KIF20A, KIF20B, KIF21A, KIF21B, KIF22, KIF26B, KIF27, KIF2A, KIF2B, KIF2C, KIF3A, KIF3B,
KIF3C, KIF4A, KIF4B, KIF5A, KIF5B, KIF5C, KIF6, KIF7, KIF9, KIFAP3, KIFBP, KIFC2, KIFC3, KIR2DL2, KIRREL3, KIT, KITLG, KLC1, KLC2, KLC3, KLC4, KLF10, KLF11, KLF12, KLF13,
KLF16, KLF3, KLF4, KLF5, KLF6, KLF7, KLF8, KLF9, KLHDC1, KLHDC10, KLHDC2, KLHDC3, KLHDC4, KLHDC8A, KLHDC8B, KLHDC9, KLHL1, KLHL10, KLHL12, KLHL13, KLHL14, KLHL15, KLHL17, KLHL18, KLHL2,
KLHL20, KLHL21, KLHL22, KLHL23, KLHL24, KLHL25, KLHL26, KLHL27, KLHL28, KLHL29, KLHL3, KLHL32, KLHL36, KLHL4, KLHL42, KLHL5, KLHL7, KLHL9, KLK6, KLK7, KLLN, KLRC4, KM-PA-2, KMT2A, KMT2C,
KMT2D, KMT2E, KMT5A, KMT5B, KMT5C, KNDC1, KNG1, KNL1, KNSTRN, KNTC1, KPLCE, KPNA1, KPNA2, KPNA3, KPNA4, KPNA5, KPNA6, KPNB1, KPRP, KPTN, KRABD3, KRABD5, KRAS, KRCC1, KREMEN1,
KREMEN2, KRI1, KRIT1, KRR1, KRT1, KRT10, KRT12, KRT13, KRT14, KRT15, KRT16, KRT17, KRT18, KRT19, KRT2, KRT20, KRT222, KRT23, KRT24, KRT25, KRT26, KRT27, KRT28, KRT3, KRT31,
KRT32, KRT33A, KRT33B, KRT34, KRT35, KRT36, KRT37, KRT38, KRT39, KRT4, KRT40, KRT5, KRT6A, KRT6B, KRT6C, KRT7, KRT71, KRT72, KRT73, KRT74, KRT75, KRT76, KRT77, KRT78, KRT79,
KRT8, KRT80, KRT81, KRT83, KRT84, KRT85, KRT86, KRT9, KRTAP15-1, KRTAP4-12, KRTAP5-4, KRTCAP2, KSR1, KSR2, KTN1, KY, KYAT1, KYAT3, L1CAM, L2HGDH, L3MBTL1, L3MBTL2, L3MBTL3, L3MBTL4, LACC1,
LACTB, LACTB2, LAD1, LAGE3, LAIR1, LAMA1, LAMA2, LAMA4, LAMA5, LAMB1, LAMB2, LAMB4, LAMC1, LAMC3, LAMP1, LAMP2, LAMP5, LAMTOR1, LAMTOR2, LAMTOR3, LAMTOR4, LAMTOR5, LANCL1, LANCL2, LANCL3,
LAP3, LAPTM4A, LAPTM4B, LAPTM5, LARGE1, LARP1, LARP1B, LARP4, LARP4B, LARP6, LARP7, LARS1, LARS2, LAS1L, LASP1, LAT2, LATS1, LATS2, LAYN, LBH, LBR, LCA5, LCAT, LCK, LCLAT1,
LCMT1, LCMT2, LCN12, LCN8, LCNL1, LCOR, LCORL, LCP1, LCP2, LCTL, LDAF1, LDAH, LDB1, LDB2, LDB3, LDHA, LDHAL6A, LDHAL6B, LDHB, LDHC, LDHD, LDLR, LDLRAD3, LDLRAD4, LDLRAP1,
LDOC1, LEF1, LEFTY1, LEMD2, LEMD3, LENG8, LEO1, LEPR, LEPROT, LEPROTL1, LETM1, LETM2, LETMD1, LGALS1, LGALS3, LGALS3BP, LGALS8, LGALS9, LGALSL, LGI1, LGI2, LGI3, LGI4, LGMN, LGR4,
LGR5, LHFPL2, LHFPL3, LHFPL4, LHFPL6, LHPP, LHX1, LHX2, LHX6, LHX9, LIAS, LIAT1, LIFR, LIG1, LIG3, LIG4, LILRA5, LILRB1, LILRB3, LILRB4, LIMA1, LIMCH1, LIMD1, LIMD2, LIMK1,
LIMK2, LIMS1, LIMS2, LIN52, LIN54, LIN7A, LIN7B, LIN7C, LINC01551, LINC01560, LINC01561, LINC01590, LINC02089, LINC02693, LINC03122, LINC03124, LINGO1, LINGO2, LINS1, LIPA, LIPE, LIPG, LIPT1, LITAF, LIX1,
LIX1L, LLGL1, LLGL2, LLPH, LMAN1, LMAN2, LMAN2L, LMBR1, LMBR1L, LMBRD1, LMBRD2, LMCD1, LMF1, LMF2, LMLN, LMNA, LMNB1, LMNB2, LMO2, LMO3, LMO4, LMO7, LMOD1, LMTK1, LMTK2,
LMTK3, LNP1, LNPEP, LNPK, LNX1, LOC100128264, LOC100130015, LOC100134091, LOC100134259, LOC100286914, LOC100653515, LOC101060440, LOC151174, LOC619207, LOC728763, LOC81691, LONP1, LONP2, LONRF1, LONRF2, LONRF3, LOX, LOXL1, LOXL2, LOXL3,
LOXL4, LPAR1, LPAR2, LPAR5, LPAR6, LPCAT1, LPCAT2, LPCAT3, LPCAT4, LPGAT1, LPIN1, LPIN2, LPL, LPP, LPXN, LRATD1, LRATD2, LRBA, LRCH1, LRCH2, LRCH3, LRCH4, LRFN1, LRFN2, LRFN3,
LRFN4, LRFN5, LRG1, LRGUK, LRIF1, LRIG1, LRIG2, LRP1, LRP10, LRP11, LRP12, LRP1B, LRP2, LRP2BP, LRP3, LRP4, LRP5, LRP6, LRP8, LRPAP1, LRPPRC, LRRC1, LRRC14, LRRC15, LRRC17,
LRRC2, LRRC20, LRRC23, LRRC27, LRRC28, LRRC32, LRRC34, LRRC37A, LRRC37A2, LRRC37A3, LRRC37B, LRRC3B, LRRC4, LRRC40, LRRC41, LRRC45, LRRC46, LRRC47, LRRC49, LRRC4B, LRRC4C, LRRC55, LRRC56, LRRC57, LRRC58,
LRRC59, LRRC61, LRRC7, LRRC71, LRRC73, LRRC75A, LRRC75B, LRRC8A, LRRC8B, LRRC8C, LRRC8D, LRRC8E, LRRCC1, LRRD1, LRRFIP1, LRRFIP2, LRRIQ4, LRRK2, LRRN1, LRRN2, LRRN3, LRRTM1, LRRTM2, LRRTM3, LRRTM4,
LRSAM1, LRTM2, LRTOMT, LRWD1, LSAMP, LSG1, LSM1, LSM10, LSM12, LSM14B, LSM2, LSM3, LSM4, LSM5, LSM6, LSM7, LSMEM1, LSP1, LSR, LSS, LTA4H, LTAP1, LTB4R2, LTBP1, LTBP2,
LTBP3, LTBP4, LTBR, LTF, LTK, LTO1, LTV1, LUC7L, LUC7L2, LUC7L3, LUM, LURAP1, LURAP1L, LUZP1, LUZP2, LXN, LY6E, LY6G5B, LY6H, LY75-CD302, LY86, LYAR, LYNX1, LYPD1, LYPD5,
LYPD6, LYPLA1, LYPLA2, LYPLAL1, LYRM1, LYRM4, LYRM7, LYRM9, LYSET, LYSMD1, LYSMD2, LYSMD4, LYST, LYVE1, LZIC, LZTFL1, LZTR1, LZTS1, LZTS2, LZTS3, M6PR, MAB21L1, MAB21L2, MACF1, MACIR,
MACO1, MACROD1, MACROD2, MACROH2A1, MACROH2A2, MAD1L1, MAD2L1, MAD2L1BP, MAD2L2, MADD, MAEA, MAEL, MAF, MAF1, MAFB, MAFF, MAFG, MAFK, MAG, MAGED1, MAGED2, MAGED4, MAGED4B, MAGEE1, MAGEE2,
MAGEF1, MAGEH1, MAGI1, MAGI2, MAGI3, MAGIX, MAGOH, MAGOHB, MAGT1, MAIP1, MAK, MAK16, MAL, MALSU1, MALT1, MAMDC2, MAML1, MAML3, MAMLD1, MAMSTR, MAN1A1, MAN1A2, MAN1B1, MAN1C1, MAN2A1,
MAN2A2, MAN2B1, MAN2B2, MAN2C1, MANBA, MANBAL, MANEA, MANEAL, MANF, MANSC1, MAOA, MAOB, MAP1A, MAP1B, MAP1LC3A, MAP1LC3B, MAP1LC3B2, MAP1S, MAP2, MAP2K1, MAP2K2, MAP2K3, MAP2K4, MAP2K5, MAP2K6,
MAP2K7, MAP3K1, MAP3K10, MAP3K11, MAP3K12, MAP3K13, MAP3K2, MAP3K20, MAP3K21, MAP3K3, MAP3K4, MAP3K5, MAP3K7, MAP3K7CL, MAP3K9, MAP4, MAP4K2, MAP4K3, MAP4K4, MAP4K5, MAP6, MAP6D1, MAP7, MAP7D1, MAP7D2,
MAP9, MAPDA, MAPK1, MAPK10, MAPK11, MAPK12, MAPK14, MAPK15, MAPK1IP1L, MAPK3, MAPK4, MAPK6, MAPK7, MAPK8, MAPK8IP1, MAPK8IP2, MAPK8IP3, MAPK9, MAPKAP1, MAPKAPK2, MAPKAPK3, MAPKAPK5, MAPKBP1, MAPRE1, MAPRE2,
MAPRE3, MAPT, MARCHF1, MARCHF2, MARCHF3, MARCHF4, MARCHF5, MARCHF6, MARCHF7, MARCHF8, MARCHF9, MARCKS, MARCKSL1, MARF1, MARK1, MARK2, MARK3, MARK4, MARS1, MARS2, MASP1, MAST1, MAST2, MAST3, MAST4,
MASTL, MAT1A, MAT2A, MAT2B, MATCAP1, MATCAP2, MATK, MATN1, MATN2, MATR3, MAU2, MAVS, MAX, MAZ, MB, MB21D2, MBD1, MBD2, MBD3, MBD4, MBD5, MBD6, MBIP, MBL2, MBLAC2,
MBNL1, MBNL2, MBOAT1, MBOAT2, MBOAT7, MBP, MBTPS1, MBTPS2, MCAM, MCAT, MCC, MCCC1, MCCC2, MCF2, MCF2L, MCF2L2, MCFD2, MCHR1, MCL1, MCM10, MCM2, MCM3, MCM3AP, MCM4, MCM5,
MCM6, MCM7, MCM8, MCM9, MCMBP, MCMDC2, MCOLN1, MCPH1, MCRIP1, MCRIP2, MCRS1, MCTP1, MCTP2, MCTS1, MCU, MCUB, MCUR1, MDC1, MDFI, MDGA1, MDGA2, MDH1, MDH2, MDK, MDM2,
MDM4, MDN1, MDP1, ME1, ME2, ME3, MEA1, MEAF6, MEAK7, MECP2, MECR, MED1, MED10, MED11, MED12, MED12L, MED13, MED13L, MED14, MED15, MED16, MED17, MED18, MED19, MED20,
MED21, MED22, MED23, MED24, MED25, MED26, MED27, MED28, MED29, MED30, MED31, MED4, MED6, MED7, MED8, MED9, MEF2A, MEF2B, MEF2C, MEF2D, MEGF10, MEGF11, MEGF8, MEGF9, MEIS1,
MEIS2, MEIS3, MELK, MELTF, MEN1, MEPCE, MERTK, MESD, MESP1, MEST, MET, METAP1, METAP2, METRN, METRNL, METTL1, METTL13, METTL14, METTL15, METTL16, METTL17, METTL18, METTL21A, METTL25B, METTL26,
METTL2A, METTL2B, METTL3, METTL4, METTL5, METTL6, METTL8, METTL9, MEX3B, MEX3C, MEX3D, MFAP1, MFAP2, MFAP3, MFAP3L, MFAP4, MFAP5, MFF, MFGE8, MFN1, MFN2, MFNG, MFRP, MFSD1, MFSD11,
MFSD2A, MFSD2B, MFSD6, MFSD8, MGA, MGAT1, MGAT2, MGAT3, MGAT4A, MGAT4B, MGAT4C, MGAT5, MGAT5B, MGLL, MGMT, MGP, MGRN1, MGST1, MGST2, MGST3, MIA2, MIA3, MIB1, MIB2, MICAL1,
MICAL2, MICAL3, MICALL1, MICALL2, MICB, MICOS10, MICOS13, MICU1, MICU3, MID1, MID1IP1, MID2, MIDEAS, MIDN, MIEF1, MIEF2, MIEN1, MIER1, MIER2, MIER3, MIF, MIF4GD, MIGA1, MIGA2, MIIP,
MIMS1, MIMS2, MINAR1, MINDY1, MINDY2, MINDY3, MINK1, MINPP1, MIOS, MIP, MIPEP, MIR29B2CHG, MIR9-1HG, MIS12, MIS18BP1, MISO1, MITD1, MITF, MIX23, MKI67, MKKS, MKLN1, MKNK1, MKNK2, MKRN1,
MKRN2, MKRN3, MKS1, MKX, MLANA, MLC1, MLEC, MLF1, MLF2, MLH1, MLH3, MLKL, MLL4, MLLT1, MLLT10, MLLT11, MLLT3, MLLT6, MLPH, MLST8, MLX, MLXIP, MLYCD, MMAA, MMAB,
MMADHC, MMD, MMD2, MMGT1, MMP14, MMP16, MMP17, MMP2, MMP24, MMP26, MMP28, MMP3, MMP9, MMRN2, MMS19, MMS22L, MMUT, MN1, MNAT1, MNS1, MNT, MOAP1, MOB1A, MOB1B, MOB2,
MOB3A, MOB3B, MOB3C, MOB4, MOBP, MOCOS, MOCS1, MOCS2, MOCS3, MOG, MOGS, MOK, MON1A, MON1B, MON2, MORC2, MORC3, MORC4, MORF4L1, MORF4L2, MORN1, MORN2, MORN4, MOSPD1, MOSPD2,
MOSPD3, MOV10, MOV10L1, MOXD1, MPC1, MPC2, MPDU1, MPDZ, MPEG1, MPG, MPHOSPH10, MPHOSPH6, MPHOSPH8, MPHOSPH9, MPI, MPND, MPO, MPP1, MPP2, MPP3, MPPE1, MPPED1, MPPED2, MPRIP, MPST,
MPV17, MPZ, MPZL1, MPZL2, MPZL3, MR1, MRAP2, MRAS, MRC2, MRE11, MREG, MRFAP1, MRFAP1L1, MRGBP, MRGPRF, MRI1, MRM2, MRM3, MRNIP, MRO, MROH1, MROH2A, MROH7, MRPL1, MRPL10,
MRPL11, MRPL12, MRPL13, MRPL14, MRPL15, MRPL16, MRPL17, MRPL18, MRPL19, MRPL2, MRPL20, MRPL21, MRPL22, MRPL23, MRPL24, MRPL27, MRPL28, MRPL3, MRPL32, MRPL33, MRPL34, MRPL35, MRPL36, MRPL37, MRPL38,
MRPL39, MRPL4, MRPL40, MRPL41, MRPL42, MRPL43, MRPL44, MRPL45, MRPL46, MRPL47, MRPL48, MRPL49, MRPL50, MRPL51, MRPL52, MRPL53, MRPL54, MRPL55, MRPL57, MRPL58, MRPL9, MRPS10, MRPS11, MRPS12, MRPS14,
MRPS15, MRPS16, MRPS17, MRPS18A, MRPS18B, MRPS18C, MRPS2, MRPS21, MRPS22, MRPS23, MRPS24, MRPS25, MRPS26, MRPS27, MRPS28, MRPS30, MRPS31, MRPS33, MRPS34, MRPS35, MRPS5, MRPS6, MRPS7, MRPS9, MRRF,
MRS2, MRTFA, MRTFB, MRTO4, MS4A14, MS4A6A, MS4A7, MSANTD3, MSANTD3-TMEFF1, MSANTD4, MSC, MSH2, MSH3, MSH5, MSH6, MSI1, MSI2, MSL1, MSL3, MSMO1, MSN, MSRA, MSRB1, MSRB2, MSRB3,
MST1, MST1R, MSTO1, MSX1, MT-ATP6, MT-CO2, MT-CO3, MT-CYB, MT-ND1, MT-ND2, MT-ND4, MT-ND5, MT-ND6, MT1B, MT1E, MT1G, MT1M, MT1X, MT2A, MT3, MTA1, MTA2, MTA3, MTAP, MTARC1,
MTARC2, MTCH1, MTCH2, MTCL1, MTCL2, MTCL3, MTCP1, MTDH, MTERF1, MTERF2, MTERF3, MTERF4, MTF1, MTF2, MTFP1, MTFR1, MTFR1L, MTG2, MTHFD1, MTHFD1L, MTHFD2, MTHFD2L, MTHFR, MTHFS, MTHFSD,
MTIF2, MTIF3, MTM1, MTMR1, MTMR10, MTMR11, MTMR12, MTMR14, MTMR2, MTMR3, MTMR4, MTMR6, MTMR7, MTMR9, MTNAP1, MTO1, MTOR, MTPAP, MTPN, MTR, MTRES1, MTREX, MTRF1, MTRF1L, MTRFR,
MTRR, MTSS1, MTSS2, MTTP, MTURN, MTUS1, MTUS2, MTX1, MTX2, MTX3, MUC12, MUC16, MUC20, MUC3A, MUL1, MUM1, MUS81, MUSK, MUSTN1, MUTYH, MVB12A, MVB12B, MVD, MVK, MVP,
MX1, MXD1, MXD3, MXD4, MXI1, MXRA7, MXRA8, MYADM, MYB, MYBBP1A, MYBL1, MYBL2, MYBPC1, MYBPC3, MYC, MYCBP, MYCBP2, MYCBPAP, MYCN, MYCT1, MYD88, MYDGF, MYEF2, MYEOV, MYG1,
MYH1, MYH10, MYH11, MYH13, MYH14, MYH15, MYH2, MYH3, MYH6, MYH7, MYH7B, MYH8, MYH9, MYL10, MYL11, MYL12A, MYL12B, MYL2, MYL3, MYL4, MYL5, MYL6, MYL6B, MYL9, MYLIP,
MYLK, MYLK2, MYLK3, MYLK4, MYNN, MYO10, MYO15A, MYO15B, MYO16, MYO18A, MYO19, MYO1A, MYO1B, MYO1C, MYO1D, MYO1E, MYO3A, MYO3B, MYO5A, MYO5B, MYO5C, MYO6, MYO7A, MYO9A, MYO9B,
MYOF, MYOM2, MYORG, MYOZ1, MYOZ2, MYOZ3, MYPN, MYPOP, MYRF, MYRIP, MYSM1, MYT1, MYT1L, MZF1, MZT1, MZT2A, MZT2B, N4BP1, N4BP2, N4BP2L1, N4BP2L2, N4BP3, NAA10, NAA11, NAA15,
NAA16, NAA20, NAA25, NAA30, NAA35, NAA38, NAA40, NAA50, NAAA, NAALAD2, NAALADL2, NAB1, NAB2, NABP1, NABP2, NACA, NACAD, NACC1, NACC2, NADK, NADK2, NADSYN1, NAE1, NAF1, NAGA,
NAGK, NAGLU, NAGPA, NAIF1, NALCN, NALF1, NALF2, NAMPT, NAMPTP1, NANOGNB, NANP, NANS, NAP1L1, NAP1L2, NAP1L3, NAP1L4, NAP1L5, NAPA, NAPB, NAPEPLD, NAPG, NAPRT, NARF, NARS1, NARS2,
NASP, NAT10, NAT14, NAT9, NATD1, NAV1, NAV2, NAV3, NAXD, NAXE, NBAS, NBEA, NBEAL2, NBL1, NBN, NBPF11, NBPF14, NBPF15, NBPF20, NBPF3, NBPF6, NBR1, NCALD, NCAM1, NCAM2,
NCAN, NCAPD2, NCAPD3, NCAPG, NCAPG2, NCAPH, NCAPH2, NCBP1, NCBP2, NCBP3, NCDN, NCEH1, NCF1, NCF2, NCK1, NCK2, NCKAP1, NCKAP1L, NCKIPSD, NCLN, NCOA1, NCOA2, NCOA3, NCOA4, NCOA5,
NCOA6, NCOA7, NCOR1, NCOR2, NCS1, NCSTN, NDC1, NDC80, NDE1, NDEL1, NDFIP1, NDFIP2, NDN, NDOR1, NDP, NDRG1, NDRG2, NDRG3, NDRG4, NDST1, NDST2, NDUFA1, NDUFA10, NDUFA11, NDUFA12,
NDUFA13, NDUFA2, NDUFA3, NDUFA5, NDUFA6, NDUFA7, NDUFA8, NDUFA9, NDUFAB1, NDUFAF1, NDUFAF2, NDUFAF3, NDUFAF4, NDUFAF5, NDUFAF6, NDUFAF7, NDUFAF8, NDUFB1, NDUFB10, NDUFB11, NDUFB2, NDUFB3, NDUFB4, NDUFB5, NDUFB6,
NDUFB7, NDUFB8, NDUFB9, NDUFC1, NDUFC2, NDUFS1, NDUFS2, NDUFS3, NDUFS4, NDUFS5, NDUFS6, NDUFS7, NDUFS8, NDUFV1, NDUFV2, NDUFV3, NEB, NEBL, NECAB1, NECAB2, NECAB3, NECAP1, NECAP2, NECTIN1, NECTIN2,
NECTIN3, NECTIN4, NEDD1, NEDD4, NEDD4L, NEDD8, NEDD9, NEFH, NEFM, NEGR1, NEIL1, NEIL2, NEK1, NEK10, NEK11, NEK2, NEK3, NEK4, NEK6, NEK7, NEK9, NELFA, NELFB, NELFCD, NELFE,
NELL1, NELL2, NEMF, NEMP1, NENF, NEO1, NES, NET1, NETO1, NETO2, NEU1, NEU4, NEURL1, NEURL1B, NEURL4, NEUROD1, NEUROD2, NEUROD6, NEXMIF, NEXN, NF1, NF2, NFASC, NFAT5, NFATC2,
NFATC2IP, NFATC3, NFATC4, NFE2L1, NFE2L2, NFE2L3, NFIA, NFIB, NFIC, NFIL3, NFIX, NFKB1, NFKB2, NFKBIA, NFKBIB, NFKBIE, NFKBIL1, NFRKB, NFS1, NFU1, NFX1, NFXL1, NFYA, NFYB, NFYC,
NGB, NGDN, NGEF, NGFR, NGLY1, NGRN, NHEJ1, NHERF1, NHERF2, NHERF4, NHLH2, NHLRC2, NHLRC3, NHP2, NHSL1, NHSL2, NHSL3, NIBAN1, NIBAN2, NICN1, NID1, NID2, NIF3L1, NIFK, NIM1K,
NIN, NINJ1, NINJ2, NINL, NIP7, NIPA1, NIPA2, NIPAL2, NIPAL3, NIPAL4, NIPBL, NIPSNAP1, NIPSNAP2, NIPSNAP3A, NIPSNAP3B, NISCH, NIT1, NIT2, NKAIN1, NKAIN2, NKAIN3, NKAIN4, NKAP, NKAPD1, NKD1,
NKIRAS1, NKIRAS2, NKRF, NKTR, NKX2-2, NKX6-2, NLE1, NLGN1, NLGN2, NLGN3, NLGN4X, NLGN4Y, NLK, NLN, NLRC4, NLRC5, NLRP13, NLRP2, NLRP9, NLRX1, NMD3, NME1, NME1-NME2, NME3, NME4,
NME5, NME6, NME7, NME8, NME9, NMNAT1, NMNAT2, NMNAT3, NMRAL1, NMRK1, NMT1, NMT2, NMUR2, NNAT, NNMT, NNT, NOA1, NOAZFP, NOB1, NOC2L, NOC3L, NOC4L, NOCT, NOD1, NOL10,
NOL11, NOL12, NOL3, NOL4, NOL4L, NOL6, NOL7, NOL8, NOL9, NOLC1, NOM1, NOMO1, NOMO2, NOMO3, NONO, NOP10, NOP14, NOP16, NOP2, NOP53, NOP56, NOP58, NOS1, NOS1AP, NOS3,
NOSIP, NOSTRIN, NOTCH1, NOTCH2, NOTCH2NLA, NOTCH3, NOTCH4, NOVA1, NOVA2, NPAP1, NPAS1, NPAS2, NPAS3, NPAT, NPB, NPC1, NPC2, NPDC1, NPEPL1, NPEPPS, NPFF, NPHP3, NPHP4, NPIPA1, NPIPB3,
NPL, NPLOC4, NPM1, NPM2, NPR1, NPR2, NPR3, NPRL2, NPRL3, NPTN, NPTX1, NPTX2, NPTXR, NPY, NPY1R, NQO1, NQO2, NR0B1, NR1D1, NR1D2, NR1H2, NR1H3, NR1I3, NR2C1, NR2C2,
NR2C2AP, NR2E1, NR2F1, NR2F2, NR2F6, NR3C1, NR3C2, NR4A1, NR4A2, NR6A1, NRAS, NRBF2, NRBP1, NRBP2, NRCAM, NRDC, NREP, NRF1, NRG1, NRG3, NRGN, NRIP1, NRIP2, NRIP3, NRK,
NRM, NRN1, NRP1, NRP2, NRSN1, NRSN2, NRXN1, NRXN2, NRXN3, NSA2, NSD1, NSD2, NSD3, NSDHL, NSF, NSFL1C, NSG1, NSG2, NSL1, NSMAF, NSMCE1, NSMCE3, NSMCE4A, NSMF, NSUN2,
NSUN4, NSUN5, NSUN6, NSUN7, NT5C, NT5C1B, NT5C2, NT5C3A, NT5C3B, NT5DC1, NT5DC2, NT5DC3, NT5DC4, NT5E, NTAN1, NTAQ1, NTF4, NTHL1, NTMT1, NTN1, NTN4, NTNG1, NTNG2, NTPCR, NTRK2,
NTRK3, NTS, NTSR2, NUAK1, NUB1, NUBP1, NUBP2, NUBPL, NUCB1, NUCB2, NUCKS1, NUCLEOLIN, NUDC, NUDCD1, NUDCD2, NUDCD3, NUDT1, NUDT10, NUDT11, NUDT12, NUDT14, NUDT15, NUDT16, NUDT16L1, NUDT2,
NUDT21, NUDT22, NUDT3, NUDT4, NUDT5, NUDT9, NUF2, NUFIP1, NUFIP2, NUGGC, NUMA1, NUMB, NUMBL, NUP107, NUP133, NUP153, NUP155, NUP160, NUP188, NUP205, NUP210, NUP214, NUP35, NUP37, NUP42,
NUP43, NUP50, NUP54, NUP58, NUP62, NUP85, NUP88, NUP93, NUP98, NUPR1, NUS1, NUSAP1, NUTF2, NUTM2A, NUTM2B, NUTM2D, NUTM2E, NUTM2F, NUTM2G, NVL, NWD1, NWD2, NXF1, NXF5, NXN,
NXPE3, NXPH1, NXPH2, NXPH3, NXPH4, NXT2, NYAP1, NYAP2, NYNRIN, OAF, OARD1, OAS1, OAS2, OAS3, OASL, OAT, OAZ1, OAZ2, OAZ3, OBI1, OBP2B, OBSCN, OBSCN-AS1, OBSL1, OCEL1,
OCIAD1, OCIAD2, OCLN, OCRL, ODC1, ODF2, ODF2L, ODR4, OFD1, OGA, OGDH, OGDHL, OGFOD1, OGFOD2, OGFR, OGFRL1, OGG1, OGN, OGT, OIP5, OLA1, OLFM1, OLFM2, OLFM3, OLFML1,
OLFML2A, OLFML2B, OLFML3, OLIG1, OLIG2, OLR1, OMA1, OMG, OPA1, OPA3, OPALIN, OPCML, OPHN1, OPN3, OPRL1, OPRM1, OPTC, OPTN, OR10A5, OR10AD1, OR10D3, OR1M1, OR2AE1, OR4M2, OR4X2,
OR51F2, OR5P2, OR6P1, OR6S1, OR7C2, ORAI1, ORAI2, ORC1, ORC2, ORC3, ORC4, ORC5, ORC6, ORM1, ORM2, ORMDL1, ORMDL2, ORMDL3, OS9, OSBP, OSBP2, OSBPL10, OSBPL11, OSBPL1A, OSBPL2,
OSBPL3, OSBPL5, OSBPL6, OSBPL7, OSBPL8, OSBPL9, OSCP1, OSER1, OSGEP, OSGEPL1, OSGIN1, OSGIN2, OSMR, OSTC, OSTF1, OSTM1, OTOF, OTUB1, OTUB2, OTUD1, OTUD3, OTUD4, OTUD5, OTUD6B, OTUD7B,
OTULIN, OTX1, OTX2, OVOL2, OXA1L, OXCT1, OXCT2, OXNAD1, OXR1, OXSM, OXSR1, OXTR, P2RX4, P2RX5, P2RX6, P2RX7, P2RY11, P2RY12, P3H1, P3H2, P3H3, P3H4, P4HA1, P4HA2, P4HB,
P4HTM, PA2G4, PAAF1, PABIR1, PABIR2, PABPC1, PABPC1L, PABPC1L2A, PABPC1L2B, PABPC3, PABPC4, PABPC5, PABPN1, PABPN1L, PACC1, PACRG, PACRGL, PACS1, PACS2, PACSIN1, PACSIN2, PACSIN3, PADI2, PADI3, PAEP,
PAF1, PAFAH1B1, PAFAH1B2, PAFAH1B3, PAG1, PAH, PAICS, PAIP1, PAIP2, PAIP2B, PAK1, PAK2, PAK3, PAK4, PAK5, PAK6, PALB2, PALD1, PALLD, PALM, PALM2AKAP2, PALM3, PALMD, PALS1, PALS2,
PAM, PAM16, PAMR1, PAN2, PAN3, PANK1, PANK2, PANK3, PANK4, PANX1, PANX2, PAOX, PAPLN, PAPOLA, PAPOLB, PAPOLG, PAPPA, PAPSS1, PAPSS2, PAQR3, PAQR4, PAQR6, PAQR8, PAQR9, PARD3,
PARD3B, PARD6A, PARD6B, PARD6G, PARG, PARK7, PARL, PARM1, PARN, PARP1, PARP10, PARP11, PARP12, PARP16, PARP2, PARP3, PARP4, PARP6, PARP8, PARP9, PARPBP, PARS2, PARVA, PARVB, PARVG,
PASK, PATJ, PATL1, PATZ1, PAWR, PAX6, PAX8, PAXIP1, PAXX, PBDC1, PBK, PBLD, PBRM1, PBX1, PBX2, PBX3, PBXIP1, PC, PCARE, PCBD1, PCBD2, PCBP1, PCBP2, PCBP3, PCBP4,
PCCA, PCCB, PCDH1, PCDH10, PCDH11X, PCDH11Y, PCDH12, PCDH15, PCDH17, PCDH18, PCDH19, PCDH20, PCDH7, PCDH8, PCDH9, PCDHAC2, PCDHB10, PCDHB11, PCDHB12, PCDHB14, PCDHB15, PCDHB16, PCDHB2, PCDHB4, PCDHB5,
PCDHB6, PCDHB7, PCDHGC4, PCF11, PCGF1, PCGF2, PCGF3, PCGF5, PCID2, PCIF1, PCK1, PCK2, PCLAF, PCLO, PCM1, PCMT1, PCMTD1, PCMTD2, PCNA, PCNP, PCNT, PCNX1, PCNX2, PCNX3, PCNX4,
PCOLCE, PCOLCE2, PCP4, PCSK1, PCSK1N, PCSK2, PCSK5, PCSK6, PCSK7, PCSK9, PCTP, PCYOX1, PCYOX1L, PCYT1A, PCYT1B, PCYT2, PDAP1, PDCD10, PDCD11, PDCD2, PDCD2L, PDCD4, PDCD5, PDCD6, PDCD6IP,
PDCD7, PDCL, PDCL3, PDE10A, PDE11A, PDE12, PDE1A, PDE1B, PDE1C, PDE2A, PDE3A, PDE3B, PDE4A, PDE4B, PDE4C, PDE4D, PDE4DIP, PDE5A, PDE6B, PDE6C, PDE6D, PDE7A, PDE8A, PDE8B, PDE9A,
PDGFA, PDGFB, PDGFC, PDGFD, PDGFRA, PDGFRB, PDGFRL, PDHA1, PDHA2, PDHB, PDHX, PDIA2, PDIA3, PDIA4, PDIA5, PDIA6, PDIK1L, PDK1, PDK2, PDK3, PDK4, PDLIM1, PDLIM2, PDLIM3, PDLIM4,
PDLIM5, PDLIM7, PDP1, PDP2, PDPK1, PDPN, PDPR, PDRG1, PDS5A, PDS5B, PDSS1, PDSS2, PDXDC1, PDXK, PDXP, PDYN, PDZD11, PDZD2, PDZD4, PDZD7, PDZD8, PDZK1, PDZRN3, PDZRN4, PEA15,
PEAK1, PEBP1, PECR, PEDS1, PEF1, PEG10, PEG3, PELI1, PELI2, PELI3, PELO, PELP1, PEMT, PENK, PEPD, PER1, PER3, PERP, PES1, PET100, PET117, PEX1, PEX10, PEX11A, PEX11B,
PEX12, PEX13, PEX14, PEX16, PEX19, PEX2, PEX26, PEX3, PEX5, PEX5L, PEX6, PF4, PF4V1, PFAS, PFDN1, PFDN2, PFDN4, PFDN5, PFDN6, PFKFB2, PFKFB3, PFKFB4, PFKL, PFKM, PFKP,
PFN1, PFN2, PGA3, PGAM1, PGAM2, PGAM4, PGAP1, PGAP2, PGAP3, PGAP4, PGAP6, PGBD1, PGBD2, PGBD3, PGBD5, PGCKA1, PGD, PGGHG, PGK1, PGK2, PGLS, PGM1, PGM2, PGM2L1, PGM3,
PGM5, PGP, PGPEP1, PGRMC1, PGRMC2, PGS1, PHACTR1, PHACTR2, PHACTR3, PHACTR4, PHAF1, PHAX, PHB1, PHB2, PHC1, PHC2, PHC3, PHEX, PHF1, PHF10, PHF11, PHF12, PHF13, PHF14, PHF19
